Organism: Homo sapiens
Source: Alliance of Genome Resources disease annotations
Evidence codes: IAGP association of genotype and phenotype

Associated genes (1):
- RPL27 (ribosomal protein L27): implicated, IAGP

Disease: Diamond-Blackfan anemia 16
A Diamond-Blackfan anemia that has material basis in heterozygous mutation in the RPL27 gene on chromosome 17q21.31.
Identifier: DOID:0111893
Synonyms: DBA16; RPL27-RELATED CONDITION; RPL27-related Diamond-Blackfan anemia
Parent terms: is a autosomal dominant disease; is a Diamond-Blackfan anemia
